Phenotype: normal growth on hydroxyurea
Species: Schizosaccharomyces pombe
Database: PomBase single-locus phenotype annotations
Description: A phenotype in which vegetative cell population growth is normal (i.e. indistinguishable from wild type) in a medium containing hydroxyurea.
Identifier: FYPO:0000963
Synonyms: normal cell population growth in presence of hydroxyurea; normal cell population growth on HU; normal cell population growth on hydroxyurea; normal vegetative cell population growth on hydroxyurea
Parent terms: is a normal vegetative cell population growth

Genes whose perturbation gives this phenotype (136):
- mal2 (kinetochore protein mal2): mal2-1 (amino_acid_mutation, Not assayed or wild type, cell growth assay) PMID:8887647
- lig4 (DNA repair ligase Lig4): lig4delta (deletion, cell growth assay) PMID:25965521
- mud1 (UBA domain protein Mud1): mud1delta (deletion, cell growth assay) PMID:37615341
- bdf1 (Swr1 complex bromodomain subunit Bdf1): bdf1delta (deletion, cell growth assay) PMID:22095079
- tel2 (TTT co-chaperone complex LRR repeat subunit Tel2): tel2-S490A/T493A (amino_acid_mutation, Not assayed or wild type, cell growth assay) PMID:27935167
- smp4 (protein Smp4): smp4delta (deletion, microscopy) PMID:30925937
- smp2 (protein smp2): smp2delta (deletion, microscopy) PMID:30925937
- prl46 (Schizosaccharomyces specific protein): prl46delta (deletion, cell growth assay) PMID:32594847
- pab1 (serine/threonine protein phosphatase PP2A regulatory subunit B-55 Pab1): pab1-1 (amino_acid_insertion, Not assayed or wild type, cell growth assay) PMID:27398807
- SPOM_SPAC9.02C (polyamine N-acetyltransferase): SPAC9.02cdelta (deletion, cell growth assay) PMID:27188733
- ppa2 (serine/threonine protein phosphatase PP2A catalytic subunit Ppa2): ppa2delta (deletion, cell growth assay) PMID:27398807
- SPOM_SPBC30B4.09 (uncharacterized protein): SPBC30B4.09delta (deletion, microscopy) PMID:30925937
- hem12 (uroporphyrinogen decarboxylase Hem12): hem12delta (deletion, cell growth assay) PMID:28377506
- brc1 (BRCT domain protein Brc1): brc1delta (deletion, cell growth assay) PMID:20661445; brc1-T643A (amino_acid_mutation, Not assayed or wild type, cell growth assay) PMID:20661445
- nbs1 (Mre11 complex BRCT domain subunit Nbs1): nbs1-K522A (amino_acid_mutation, Not assayed or wild type, cell growth assay) PMID:23080121; nbs1-R27A (amino_acid_mutation, Not assayed or wild type, cell growth assay) PMID:19804755; nbs1-K45A (amino_acid_mutation, Not assayed or wild type, cell growth assay) PMID:19804755; 4 more
- cdc27 (DNA polymerase delta subunit Cdc27): cdc27-57 (unknown, Not assayed or wild type, cell growth assay) PMID:18667534; cdc27-D2 (partial_amino_acid_deletion, Not assayed or wild type, cell growth assay) PMID:15576681
- pcn1 (DNA polymerase delta processivity factor): pcn1-1 (amino_acid_mutation, Not assayed or wild type, cell growth assay) PMID:9563836; pcn1-13 (amino_acid_mutation, Not assayed or wild type, cell growth assay) PMID:9563836; pcn1-7 (amino_acid_mutation, Not assayed or wild type, cell growth assay) PMID:9563836; 20 more
- cid1 (terminal uridylyltransferase Cid1): cid1delta (deletion, cell growth assay) PMID:10757807
- mst1 (histone acetyltransferase, KAT5 family Mst1): mst1-L344S (amino_acid_mutation, Not assayed or wild type, cell growth assay) PMID:22095079
- skb1 (protein arginine N-methyltransferase Skb1): skb1delta (deletion, cell growth assay) PMID:37237082
- gsk3 (serine/threonine protein kinase Gsk3): gsk3delta (deletion, cell growth assay) PMID:8524294
- ufd1 (Hrd1 ubiquitin ligase complex subunit Ufd1): ufd1delta-Ct (partial_amino_acid_deletion, Not assayed or wild type, cell growth assay) PMID:22730331; ufd1-AAA (amino_acid_mutation, Not assayed or wild type, cell growth assay) PMID:22730331
- SPOM_SPBC409.08 (spermine family transporter): SPBC409.08delta (deletion, cell growth assay) PMID:27188733
- set1 (histone H3-K4 methyltransferase Set1): set1delta (deletion, cell growth assay) PMID:25795664; set1::Kan (disruption, Null, cell growth assay) PMID:12589755
- cdc24 (DNA replication protein Cdc24): cdc24-81 (unknown, Not assayed or wild type, cell growth assay) PMID:18667534
- exo1 (exonuclease I Exo1): exo1delta (deletion, cell growth assay) PMID:25965521
- swi1 (replication fork protection complex subunit Swi1): swi1-E662K (amino_acid_mutation, Not assayed or wild type, cell growth assay) PMID:20924116
- ctp1 (CtIP family endonuclease): ctp1-2TA (amino_acid_mutation, Not assayed or wild type, cell growth assay) PMID:19804755; ctp1-3A (amino_acid_mutation, Not assayed or wild type, cell growth assay) PMID:19804755; ctp1-T78A,T89A (amino_acid_mutation, Not assayed or wild type, cell growth assay) PMID:19804755; 1 more
- mdb1 (BRCT domain protein Mdb1): mdb1delta (deletion, cell growth assay) PMID:24806815
- tdp1 (tyrosyl-DNA phosphodiesterase 1): tdp1delta (deletion, cell growth assay) PMID:22730331
- nup132 (nucleoporin, WD repeat Nup132): nup132delta (deletion, cell growth assay) PMID:26221037
- mcm4 (MCM DNA helicase complex subunit Mcm4): cdc21-M68 (unknown, Not assayed or wild type, cell growth assay) PMID:18667534
- msh2 (DNA mismatch repair protein): msh2delta (deletion, cell growth assay) PMID:25795664
- grt1 (transcription factor Grt1): grt1delta (deletion, cell growth assay) PMID:11058086
- hos2 (class 1 histone deacetylase Hos2): hos2delta (deletion, cell growth assay) PMID:9781677
- cdc10 (DNA-binding transcription factor, MBF transcription factor complex subunit Cdc10): cdc10-S732A (amino_acid_mutation, Not assayed or wild type, cell growth assay) PMID:24006488; cdc10-S720A,S732A (amino_acid_mutation, Not assayed or wild type, cell growth assay) PMID:24006488; cdc10-S720A (amino_acid_mutation, Not assayed or wild type, cell growth assay) PMID:24006488
- cid11 (poly(A) polymerase Cid11): cid11delta (deletion, cell growth assay) PMID:10757807
- hus1 (checkpoint clamp complex protein Hus1): hus1-S210A,S220A (amino_acid_mutation, Not assayed or wild type, cell growth assay) PMID:21561865; hus1-S220A (amino_acid_mutation, Not assayed or wild type, cell growth assay) PMID:21561865; hus1-S210A (amino_acid_mutation, Not assayed or wild type, cell growth assay) PMID:21561865; 1 more
- rrp2 (DNA translocase/ SUMO-targeted ubiquitin ligase E3): rrp2delta (deletion, cell growth assay) PMID:28552615; rrp2delta (deletion, cell growth assay) PMID:19185548
- pol1 (DNA-directed DNA polymerase alpha catalytic subunit POL1): pol1-ts16 (nucleotide_mutation, Not assayed or wild type, cell growth assay) PMID:9693370; pol1-ts11 (amino_acid_mutation, Not assayed or wild type, cell growth assay) PMID:9693370
- asf1 (histone H3-H4 chaperone Asf1): asf1-1 (amino_acid_mutation, Not assayed or wild type, cell growth assay) PMID:21211723
- spd2 (ribonucleotide reductase (RNR) inhibitor family): spd2delta (deletion, cell growth assay) PMID:24652833
- srs2 (UvrD subfamily ATP-dependent DNA helicase): srs2delta (deletion, cell growth assay) PMID:19205745; srs2delta (deletion, cell growth assay) PMID:25795664
- cdc6 (DNA-directed DNA polymerase delta Cdc6): cdc6-23 (amino_acid_mutation, Not assayed or wild type, cell growth assay) PMID:18667534
- rif1 (telomere length regulator Rif1): rif1delta (deletion, cell growth assay) PMID:22279046; rif1delta (deletion, cell growth assay) PMID:29774234
- ell1 (RNA polymerase II transcription elongation factor Ell1): ell1delta (deletion, cell growth assay) PMID:29043956
- pin1 (peptidyl-prolyl cis-trans isomerase Pin1): pin1delta (deletion, cell growth assay) PMID:11707530
- gih35 (ATP-dependent RNA helicase): gih35delta (deletion, cell growth assay) PMID:38673778
- htb1 (histone H2B Htb1): htb1-G52D (amino_acid_mutation, Not assayed or wild type, cell growth assay) PMID:38718864; htb1-F69L (amino_acid_mutation, Not assayed or wild type, cell growth assay) PMID:38718864; htb1-G103W (amino_acid_mutation, Not assayed or wild type, cell growth assay) PMID:38718864; 12 more
- pst2 (Clr6 histone deacetylase complex subunit Pst2): pst2delta (deletion, cell growth assay) PMID:17450151
- tsn1 (translin): tsn1delta (deletion, cell growth assay) PMID:18062930
- cbp1 (ARS-binding protein Cbp1): cbp1delta (deletion, cell growth assay) PMID:17112379
- pku80 (Ku domain protein Pku80): pku80delta (deletion, cell growth assay) PMID:25965521; pku80delta (deletion, cell growth assay) PMID:23080121
- pku70 (Ku domain protein Pku70): pku70delta (deletion, cell growth assay) PMID:25965521
- vid21 (NuA4 histone acetyltransferase complex scaffold subunit Vid21/Eaf1): vid21+ (wild_type, Knockdown, cell growth assay) PMID:22095079
- mus81 (Holliday junction resolvase subunit Mus81): mus81-H189A,K192A (amino_acid_mutation, Not assayed or wild type, cell growth assay) PMID:23982516
- bdf2 (bromodomain-containing protein): bdf2delta (deletion, cell growth assay) PMID:22095079
- cdc13 (G2/M B-type cyclin Cdc13): cdc13-245 (amino_acid_mutation, Not assayed or wild type, cell growth assay) PMID:12023299
- nse1 (Smc5-6 complex ubiquitin-protein ligase E3 subunit Nse1): nse1-C219A (amino_acid_mutation, Not assayed or wild type, cell growth assay) PMID:18667531; nse1-C199S (amino_acid_mutation, Not assayed or wild type, cell growth assay) PMID:21976700; nse1-C216S,R188E (amino_acid_mutation, Not assayed or wild type, cell growth assay) PMID:35011726; 1 more
- ncRNA.1343 (ncRNA): ncRNA-1343-Bdelta (other, Not assayed or wild type, cell growth assay) PMID:25428589; ncRNA-1343-Adelta (other, Not assayed or wild type, cell growth assay) PMID:25428589; ncRNA-1343delta (deletion, cell growth assay) PMID:25428589
- rad9 (checkpoint clamp complex protein Rad9): rad9-S1 (amino_acid_mutation, Not assayed or wild type, cell growth assay) PMID:11058134; rad9-T159A (amino_acid_mutation, Not assayed or wild type, cell growth assay) PMID:21561865; rad9-S423E (amino_acid_mutation, Not assayed or wild type, cell growth assay) PMID:21561865; 3 more
- png2 (chromatin modification family protein Png2): png2delta (deletion, cell growth assay) PMID:17450151
- myh1 (DNA adenine glycosylase Myh1): myh1delta (deletion, cell growth assay) PMID:18675827
- rad26 (ATR checkpoint kinase regulatory subunit Rad26): rad26-RK205,206AA (amino_acid_mutation, Not assayed or wild type, cell growth assay) PMID:41729970; rad26-K206A (amino_acid_mutation, Not assayed or wild type, cell growth assay) PMID:41729970; rad26-KK203,204AA (amino_acid_mutation, Not assayed or wild type, cell growth assay) PMID:41729970; 18 more
- tfx1 (translin family protein): tfx1delta (deletion, cell growth assay) PMID:18062930
- mrc1 (claspin): mrc1-S599A (amino_acid_mutation, Not assayed or wild type, cell growth assay) PMID:14585996; mrc1-795-801A (amino_acid_mutation, Not assayed or wild type, cell growth assay) PMID:39094566; mrc1-D656A (amino_acid_mutation, Not assayed or wild type, cell growth assay) PMID:16618806; 30 more
- clr3 (class 2 histone deacetylase Clr3): clr3delta (deletion, cell growth assay) PMID:31262821
- rnh1 (ribonuclease H Rnh1): rnh1delta (deletion, cell growth assay) PMID:29622660
- spp2 (DNA primase large subunit Spp2): spp2-9 (unknown, Not assayed or wild type, cell growth assay) PMID:11027257; spp2-8 (unknown, Not assayed or wild type, cell growth assay) PMID:11027257
- pxd1 (protein Pdx1): pxd1delta (deletion, cell growth assay) PMID:25203555
- lsd1 (histone demethylase SWIRM1): lsd1-ao (amino_acid_mutation, Not assayed or wild type, cell growth assay) PMID:23260662; lsd1-E918 (partial_amino_acid_deletion, Not assayed or wild type, cell growth assay) PMID:23260662
- spf1 (Set1C PHD finger subunit Spf1): spf1delta (deletion, cell growth assay) PMID:12589755
- hrq1 (RecQ type DNA helicase Hrq1): hrq1delta (deletion, cell growth assay) PMID:32541066
- rad3 (ATR checkpoint kinase Rad3): rad3-T2045A (amino_acid_mutation, Not assayed or wild type, cell growth assay) PMID:21561865; rad3-S1145A (amino_acid_mutation, Not assayed or wild type, cell growth assay) PMID:21561865; rad3-S1901A,S1945A,S1976A,T2045A (amino_acid_mutation, Not assayed or wild type, cell growth assay) PMID:21561865; 15 more
- nup131 (nucleoporin, WD repeat Nup131): nup131delta (deletion, cell growth assay) PMID:33159083
- cdc2 (cyclin-dependent protein kinase Cdk1/Cdc2): cdc2-1w (amino_acid_mutation, Not assayed or wild type, cell growth assay) PMID:26131711
- csi1 (protein Csi1): csi1delta (deletion, cell growth assay) PMID:25795664
- slx4 (structure-specific endonuclease subunit Slx4): slx4delta (deletion, cell growth assay) PMID:14528010
- chl1 (ATP-dependent DNA helicase Chl1): chl1delta (deletion, cell growth assay) PMID:18045993
- rrp1 (ATP-dependent DNA helicase): rrp1delta (deletion, cell growth assay) PMID:19185548
- cdc45 (DNA replication pre-initiation complex subunit Cdc45): sna41-928 (unknown, Not assayed or wild type, cell growth assay) PMID:16849602
- nht1 (Ino80 complex HMG box subunit Nht1): nht1delta (deletion, cell growth assay) PMID:19933844
- chk1 (protein kinase Chk1): chk1::ura4+ (disruption, Not assayed or wild type, cell growth assay) PMID:9572736; chk1delta (deletion, cell growth assay) PMID:18753627; chk1delta (deletion, cell growth assay) PMID:19546237; 1 more
- dna2 (DNA replication endonuclease-helicase Dna2): dna2-S134A (amino_acid_mutation, Not assayed or wild type, cell growth assay) PMID:22682245; dna2-T79A (amino_acid_mutation, Not assayed or wild type, cell growth assay) PMID:22682245; dna2-S219D (amino_acid_mutation, Not assayed or wild type, cell growth assay) PMID:22682245
- pli1 (SUMO E3 ligase Pli1): pli1delta (deletion, cell growth assay) PMID:21444718
- orc1 (origin recognition complex subunit Orc1): orp1-4 (unknown, Not assayed or wild type, cell growth assay) PMID:16849602; cdc30-2H4 (unknown, Not assayed or wild type, cell growth assay) PMID:18667534; rid1-1 (nucleotide_mutation, Not assayed or wild type, cell growth assay) PMID:20799962; 2 more
- pcf1 (histone H3-H4 chaperone, CAF assembly factor (CAF-1) complex subunit A Pcf1): pcf1delta (deletion, cell growth assay) PMID:18761674
- wdr83 (WD repeat-containing protein): wdr83delta (deletion, cell growth assay) PMID:38673778
- hem13 (coproporphyrinogen III oxidase): hem13-1 (amino_acid_mutation, Overexpression, cell growth assay) PMID:28377506
- hst4 (histone deacetylase, Sirtuin family, NAD-dependent Hst4): hst4delta (deletion, cell growth assay) PMID:18344406
- cdc20 (DNA polymerase epsilon catalytic subunit Cdc20): cdc20-deltaN-term (partial_amino_acid_deletion, Not assayed or wild type, cell growth assay) PMID:11416129; cdc20-M10 (unknown, Not assayed or wild type, cell growth assay) PMID:18667534
- fml2 (ATP-dependent 3'-5'-directionality DNA helicase fml2): fml2delta (deletion, cell growth assay) PMID:32541066
- cph1 (Clr6 histone deacetylase-associated PHD protein-1 Cph1): cph1delta (deletion, cell growth assay) PMID:17450151
- ypa2 (serine/threonine-protein phosphatase 2A activator 2): ypa2delta (deletion, cell growth assay) PMID:27398807
- alp13 (Clr6 histone deacetylase complex, chromodomain subunit Alp13/Eaf3): alp13delta (deletion, cell growth assay) PMID:17450151
- mto1 (gamma tubulin complex linker Mto1): mto1delta (deletion, cell growth assay) PMID:31483748
- mre11 (Mre11 nuclease): mre11-L154D (amino_acid_mutation, Not assayed or wild type, cell growth assay) PMID:18854158; mre11-P93S (amino_acid_mutation, Not assayed or wild type, cell growth assay) PMID:9826747; mre11-N122S (amino_acid_mutation, Knockdown, cell growth assay) PMID:19211838; 4 more
- smc5 (Smc5-6 complex SMC P-loop ATPase subunit Smc5): smc5-R587E,R619E (amino_acid_mutation, Not assayed or wild type, cell growth assay) PMID:28134253
- mcm2 (MCM DNA helicase complex subunit Mcm2): cdc19-P1 (amino_acid_mutation, Not assayed or wild type, cell growth assay) PMID:16849602; mcm2-G221L (amino_acid_mutation, Not assayed or wild type, cell growth assay) PMID:39094566; mcm2-G221V (amino_acid_mutation, Not assayed or wild type, cell growth assay) PMID:39094566; 2 more
- san1 (RING finger protein): san1delta (deletion, cell growth assay) PMID:21324894
- png3 (protein Png3): png3delta (deletion, cell growth assay) PMID:25002536
- clr4 (histone lysine H3-K9 methyltransferase (Suv39) Clr4): clr4delta (deletion, cell growth assay) PMID:18923422
- sde2 (splicing regulator Sde2): sde2delta (deletion, cell growth assay) PMID:25795664
- hem14 (protoporphyrinogen oxidase): hem14delta (deletion, cell growth assay) PMID:28377506
- wdr70 (WD repeat-containing protein): wdr70+ (wild_type, Overexpression, cell growth assay) PMID:27098497
- snt1 (Set3 complex SANT/Myb domain subunit Snt1): snt1delta (deletion, cell growth assay) PMID:25795664
- elg1 (DNA replication factor C complex subunit Elg1): elg1delta (deletion, cell growth assay) PMID:16040599
- rtf2 (DNA replication termination factor Rtf2): rtf2delta (deletion, cell growth assay) PMID:19416828; rtf2delta (deletion, cell growth assay) PMID:37615341; rtf2-1 (partial_amino_acid_deletion, Not assayed or wild type, cell growth assay) PMID:19416828
- spd1 (ribonucleotide reductase (RNR) inhibitor): spd1delta (deletion, cell growth assay) PMID:25795664; spd1delta (deletion, cell growth assay) PMID:24652833
- erg4 (C-24(28) sterol reductase Erg4): erg4delta (deletion, cell growth assay) PMID:1320960
- cdm1 (DNA polymerase delta subunit Cdm1): cdm1delta (deletion, cell growth assay) PMID:9799358
- fml1 (ATP-dependent 3' to 5' DNA helicase): fml1delta (deletion, cell growth assay) PMID:40594858; fml1delta (deletion, cell growth assay) PMID:32541066
- smp1 (protein Smp1): smp1delta (deletion, microscopy) PMID:30925937
- pmt3 (small ubiquitin-like modifier pmt3): pmt3-D81R (amino_acid_mutation, Not assayed or wild type, cell growth assay) PMID:21444718
- nse3 (Smc5-6 complex non-SMC MAGE family subunit Nse3): nse3-F147A (amino_acid_mutation, Not assayed or wild type, cell growth assay) PMID:21364888; nse3-F235A (amino_acid_mutation, Not assayed or wild type, cell growth assay) PMID:21364888; nse3-Y264A (amino_acid_mutation, Not assayed or wild type, cell growth assay) PMID:21364888
- swi3 (replication fork protection complex subunit Swi3): swi3-E42 (amino_acid_mutation, Not assayed or wild type, cell growth assay) PMID:20967229; swi3-K47N (amino_acid_mutation, Not assayed or wild type, cell growth assay) PMID:20967229; swi3-N17I (amino_acid_mutation, Not assayed or wild type, cell growth assay) PMID:20967229; 8 more
- fan1 (fanconi-associated nuclease 1): fan1delta (deletion, cell growth assay) PMID:24192486
- saw1 (DNA recombination protein Saw1): saw1delta (deletion, cell growth assay) PMID:25203555
- gpl1 (Gpl1-Gih35-Wdr83 complex RNA-binding subunit): gpl1delta (deletion, cell growth assay) PMID:38673778
- mcm5 (MCM DNA helicase complex subunit Mcm5): nda4-108 (amino_acid_mutation, Not assayed or wild type, cell growth assay) PMID:16849602
- crb2 (DNA repair protein): crb2-8AQ (amino_acid_mutation, Not assayed or wild type, cell growth assay) PMID:22792081
- cds1 (replication checkpoint kinase cds1): cds1-T8A (amino_acid_mutation, Not assayed or wild type, cell growth assay) PMID:16618806; cds1-T206A,S207A,S208A,T213A (amino_acid_mutation, Not assayed or wild type, cell growth assay) PMID:19357077; cds1-S446A,S447A,S448A (amino_acid_mutation, Not assayed or wild type, cell growth assay) PMID:19357077; 39 more
- lsd2 (histone demethylase SWIRM2): lsd2-ao (amino_acid_mutation, Not assayed or wild type, cell growth assay) PMID:23260662
- tra1 (SAGA complex, phosphatidylinositol pseudokinase subunit Tra1): tra1-Sctra1 (fusion_or_chimera, Not assayed or wild type, cell growth assay) PMID:31748520
- hhf2 (histone H4 h4.2): hhf2-KR (amino_acid_mutation, Not assayed or wild type, cell growth assay) PMID:22095079
- slx8 (SUMO-targeted ubiquitin-protein ligase E3 Slx8): slx8-29 (unknown, Not assayed or wild type, cell growth assay) PMID:22730331
- cdc18 (MCM loader): cdc18-K46 (unknown, Not assayed or wild type, cell growth assay) PMID:18667534
- clr6 (class 1 histone deacetylase Clr6): clr6-1 (amino_acid_mutation, Not assayed or wild type, cell growth assay) PMID:21211723
- raf1 (CLRC ubiquitin ligase complex WD repeat subunit Raf1/Dos1): raf1delta (deletion, cell growth assay) PMID:25795664
- rgf1 (RhoGEF family guanine nucleotide exchange factor Rgf1): rgf1-deltaDEP (partial_amino_acid_deletion, Not assayed or wild type, cell growth assay) PMID:24478458; rgf1-F444P,T445P (amino_acid_mutation, Not assayed or wild type, cell growth assay) PMID:24478458; rgf1-deltaNterm (partial_amino_acid_deletion, Not assayed or wild type, cell growth assay) PMID:24478458
- rad2 (FEN-1 endonuclease Rad2): rad2delta (deletion, cell growth assay) PMID:9826747
- orc2 (origin recognition complex subunit Orc2): orp2-2 (unknown, Not assayed or wild type, cell growth assay) PMID:18667534
- slx1 (structure-specific endonuclease catalytic subunit Slx1): slx1delta (deletion, cell growth assay) PMID:14528010
- swd2 (Set1C complex subunit Swd2.1): swd2delta (deletion, cell growth assay) PMID:12589755
- cid12 (poly(A) polymerase Cid12): cid12delta (deletion, cell growth assay) PMID:10757807
- rad17 (RFC-like checkpoint protein Rad17): rad17-S245A,S422A,S439A (amino_acid_mutation, Not assayed or wild type, cell growth assay) PMID:21561865; rad17-S245A (amino_acid_mutation, Not assayed or wild type, cell growth assay) PMID:21561865; rad17-S422A (amino_acid_mutation, Not assayed or wild type, cell growth assay) PMID:21561865; 5 more
